Organism: Homo sapiens
Source: Rat Genome Database disease ontology annotations
Evidence codes: IAGP association of genotype and phenotype

Genes annotated directly (1):
- GABRB3 (gamma-aminobutyric acid type A receptor subunit beta3): IAGP from ClinVar; IAGP from ClinVar PMID:17576681; IAGP from ClinVar PMID:18514161; 8 more | susceptibility, IAGP from OMIM

Disease: Childhood Absence Epilepsy 5
Identifier: DOID:9006141
Synonyms: ECA5
Parent terms: is a childhood absence epilepsy
